Phenotype: chemical compound accumulation: decreased (propan-1-ol)
Species: Saccharomyces cerevisiae S288C
Database: Saccharomyces Genome Database phenotype annotations
Parent terms: is a chemical compound accumulation: decreased

Genes whose perturbation gives this phenotype (12):
- YML082W (putative cystathionine gamma-synthase): null, classical genetics, 8.44% decrease in n-propanol production PMID:33502852
- ADH1 (alcohol dehydrogenase ADH1): null, classical genetics, decrease in n-propanol production PMID:33502852
- ADH2 (alcohol dehydrogenase ADH2): null, classical genetics, decrease in n-propanol production PMID:33502852
- ADH4 (alcohol dehydrogenase ADH4): null, classical genetics, decrease in n-propanol production PMID:33502852
- PDC6 (indolepyruvate decarboxylase 6): null, classical genetics, 4.22% decrease in n-propanol production PMID:33502852
- ILV1 (threonine ammonia-lyase ILV1): null, classical genetics, 4.22% decrease in n-propanol production PMID:33502852
- ADH5 (alcohol dehydrogenase ADH5): null, classical genetics, decrease in n-propanol production PMID:33502852
- HOM6 (homoserine dehydrogenase): null, classical genetics, sorghum juice fermentation medium | α-amino nitrogen (270mg/ PMID:33397627
- ADH6 (NADP-dependent alcohol dehydrogenase): null, classical genetics, decrease in n-propanol production PMID:33502852
- PDC1 (indolepyruvate decarboxylase 1): null, classical genetics, sorghum juice fermentation medium | α-amino nitrogen (65mg/L PMID:33397627; null, classical genetics, 24.98% decrease in n-propanol production PMID:33502852
- GDH1 (glutamate dehydrogenase (NADP(+)) GDH1): null, classical genetics PMID:33204707; null, classical genetics, sorghum juice fermentation medium | α-amino nitrogen (270mg/ PMID:33397627
- PDC5 (indolepyruvate decarboxylase 5): null, classical genetics, 5.29% decrease in n-propanol production PMID:33502852
